GO term: actin filament depolymerization
Species: Gallus gallus
Database: Gene Ontology annotations
Description: Disassembly of actin filaments by the removal of actin monomers from a filament.
Identifier: GO:0030042
Synonyms: actin depolymerization
Parent terms: is a actin polymerization or depolymerization; is a protein depolymerization
Aspect: biological process
Evidence codes: IBA biological aspect of ancestor; IEA electronic annotation; ISS sequence or structural similarity

Genes annotated directly (8):
- DSTN (destrin, actin depolymerizing factor): involved in, IEA; IBA
- WDR1 (WD repeat domain 1): involved in, IBA
- CFL2 (cofilin 2): involved in, IEA; IBA
- MICAL3 (microtubule associated monooxygenase, calponin and LIM domain containing 3): involved in, IBA; IEA
- GSN (gelsolin): involved in, IEA
- VIL1 (villin 1): involved in, IEA; ISS
- MICAL2 (microtubule associated monooxygenase, calponin and LIM domain containing 2): involved in, IBA
- TWF2 (twinfilin actin binding protein 2): involved in, IBA
